ELMOD2
Homo sapiens, miEAA, NPInter mature

microRNAs (47):
hsa-miR-106a-3p, hsa-miR-106b-3p, hsa-miR-143-3p, hsa-miR-145-3p, hsa-miR-154-3p, hsa-miR-186-3p, hsa-miR-18b-5p, hsa-miR-19b-1-5p, hsa-miR-20b-3p, hsa-miR-21-3p, hsa-miR-221-3p, hsa-miR-25-3p, hsa-miR-299-3p, hsa-miR-302a-3p, hsa-miR-302b-3p, hsa-miR-302d-3p, hsa-miR-302e, hsa-miR-323a-3p, hsa-miR-3529-5p, hsa-miR-361-3p, hsa-miR-363-5p, hsa-miR-367-3p, hsa-miR-372-3p, hsa-miR-373-3p, hsa-miR-376a-3p,
hsa-miR-376b-3p, hsa-miR-376c-3p, hsa-miR-379-3p, hsa-miR-433-3p, hsa-miR-455-3p, hsa-miR-4735-5p, hsa-miR-4770, hsa-miR-5195-3p, hsa-miR-519d-3p, hsa-miR-520a-5p, hsa-miR-520b-3p, hsa-miR-520c-3p, hsa-miR-520d-5p, hsa-miR-520e-3p, hsa-miR-526b-3p, hsa-miR-582-3p, hsa-miR-6088, hsa-miR-665, hsa-miR-7153-5p, hsa-miR-92a-1-5p, hsa-miR-92b-3p, hsa-miR-93-3p
